Gene set: Hard palate cancer
Species: Homo sapiens
Database: Enrichr library Jensen DISEASES
Set type: genes associated with a disease
Resource: http://diseases.jensenlab.org/

Genes (11):
- DNAJC14 (DnaJ heat shock protein family (Hsp40) member C14)
- EPGN (epithelial mitogen)
- AHNAK2 (AHNAK nucleoprotein 2)
- SMCP (sperm mitochondria associated cysteine rich protein)
- NFATC2IP (nuclear factor of activated T cells 2 interacting protein)
- TMEM54 (transmembrane protein 54)
- BARX1 (BARX homeobox 1)
- NUDT14 (nudix hydrolase 14)
- NANS (N-acetylneuraminate synthase)
- SHOX2 (SHOX homeobox 2)
- NACA2 (nascent polypeptide associated complex subunit alpha 2)
